Organism: Homo sapiens
Source: ChEA3 tissue library, liver
Content: genes co-expressed with the factor in samples of this tissue

Co-expressed genes (300):
RP11-15B17.2, NUCB2, RP11-472F14.4, CH507-9B2.9, ERP44, SPCS2, RP11-57C19.6, FICD, CLDN22, ARGFXP1, RP1-95L4.4, RP1-241P17.7, DNAJC3, MTND3P25, PPP2R1B, RBMX2, RP11-90O23.1, RPRD1B, RP11-311P8.2, RPL6P8, GPR137C, XRCC6P1, SEL1L, RPL36AP29, DERL2,
EDEM1, DNAJB9, CTD-3236F5.1, TRAV35, OPN1SW, HNRNPA1P22, UBE2FP3, UBXN4, GRIN3A, RP11-10I6.2, RPS3AP54, TPST1, RP11-142L1.3, MYOZ2, ZRSR2P1, ORM2, SERPINA10, SLC25A36P1, RP11-29O13.1, PPP1R3A, RP11-2H8.4, CENPUP2, SLC35G5, LRRC39, NDUFA3P3,
ROM1, RPL39P18, LRG1, MTATP6P25, ASB7, RP11-80N2.2, SMYD1, CCDC73, RP11-567O18.1, SSX13P, DHODH, PRM3, SHLD2P3, RGPD6, RP11-420L9.2, RPS6P16, CTD-2623N2.3, RP11-1060J15.5, ASIC5, RP11-161N3.3, SEC61A2, TCEA1P4, MIS12, PIGCP2, RP11-814E24.1,
IGIP, CDKL3, MATCAP2, RP11-629O1.3, AC000111.4, UPF3AP3, LDHAL6A, IL20, RP11-123J14.4, ASB14, RP11-15E18.5, MYL2, RPL7L1P1, SLC13A5, AC004019.10, RP11-616K6.1, OSBP, SGPP1, IL13RA1, AC005517.3, MAGOH3P, C2orf42, NUCLEOLINP1, ORMDL1, RP1-62D2.4,
ATG4A, RP11-667M19.1, FGB, RP11-586E1.1, HERPUD1, RP11-349G13.1, TRAV1-2, ERO1B, UBTFL6, FOSL1P1, HPF1, RP11-603J24.7, CAMKMT, MB, CACNA1G, VIPAS39, RP11-134F2.8, PLPP5, GOLGA6L9, RP13-685P2.8, RP11-6J24.3, NECAP1, KCNJ1, ZNF10, DNAI2,
AC117490.2, RP11-707G14.8, RP11-526D8.11, CDC42P1, RP11-814E24.3, DNAJB11, SH3BGR, AE000661.36, LAMTOR3P2, AC009961.5, NRAP, HP, RP4-630J13.1, SLC35B1, RP11-544M22.3, UQCRBP2, UBTFL3, MTRES1, ERGIC2, FAM166AP2, RP4-631H13.4, RP11-58A11.2, AC012306.2, SEC23IP, KLF3P2,
PDCL3P3, NNMT, IL22, B3GNTL1P1, VDAC3P1, LSM12, SRSF11, NXNL2, SLC17A2, MARK2P10, NUS1, RSBN1L, BMS1P11, EFCAB9, SYN1, EPO, PPP2R5E, TMED5, OR10AH1P, RP11-757G14.3, PDSS1P2, RPL21P119, BMS1P9, SCGB2B2, SLC1A1,
ORC5, FITM1, ZNF502, FGA, CTC-412M14.6, SERP1, ARPC3P1, PHB1P19, MTRF1LP1, DEFT1P2, NPIPA7, AC064836.3, ZNF177, IMMP1LP1, ZNF222, BLZF2P, BMS1P13, CRYGS, RP11-108B14.1, AL355480.3, HDX, KPNA1, SLC33A1, NAMPT, C5orf47,
ALKBH8, TAS2R20, EPM2AIP1, AC006335.11, AC138744.2, TGIF2-RAB5IF, RPL31P58, FRA10AC1, DYNLT3P2, RP3-343K2.4, CWC25, RP11-252I14.1, CSRP3, RP11-452D2.1, IKZF4, AC083855.5, RP11-110I1.5, GJD4, TCAIM, RP11-255M6.1, CREB3L3, DTX4, FAM90A12, ZC3H13, RP1-7G5.5,
AC255093.2, RP11-231P20.5, CTD-2124B8.2, TMEM41B, RWDD2A, GLULP5, SUPV3L1, PRKAA1, KRR1, EEF1A1P1, CFHR3, RP11-532L16.1, CA6, NLRP9P1, LARP1B, ZNF225, RP11-1109M24.7, ATG4C, AC092580.1, AC092641.2, OR7A19P, ASAH2B, RP1-308E4.1, RP11-498D10.8, GOLGA4,
SRPRA, RPSAP64, RINT1, SIRT4, RAB5A, LPCAT3, RP3-405J10.2, MYBPC3, LBP, CLDN8, ZNF441, IFNAR1, ARX, NPHS2, RPS15AP16, DNAJC2, ARL14EP, CIBAR2, NHP2P1, AC005776.1, RP11-320L11.2, RAB14, IBTK, HPS5, PABIR1,
CCZ1B, SRPRB, STT3B, RP11-390G14.1, RP11-271C24.3, RP5-1073F15.1, GPHRA, SLC39A14, SNRPEP5, RP11-530N7.2, APOBEC2, XKR8, CORT, SYF2P2, UFL1, MFSD8, SDCBPP1, XBP1P1, PAPSS2, FAM170A, VENTXP2, AC069282.6, MSS51, TSSK3, GS1-304P7.1

Transcription factor: ZNF155 (zinc finger protein 155)
